Organism: Gallus gallus
Source: Gene Ontology annotations
Aspect: biological process
Evidence codes: IEA electronic annotation

Genes annotated directly (1):
- FRY (FRY microtubule binding protein): involved in, IEA

GO term: negative regulation of tubulin deacetylation
Any process that stops, prevents or reduces the frequency, rate or extent of tubulin deacetylation.
Identifier: GO:1904428
Synonyms: down regulation of tubulin deacetylation; down-regulation of tubulin deacetylation; downregulation of tubulin deacetylation
Parent terms: is a negative regulation of protein modification process; is a regulation of tubulin deacetylation
Regulates: negatively regulates tubulin deacetylation
